muscle filament sliding
Sus scrofa, Gene Ontology annotations

The sliding of actin thin filaments and myosin thick filaments past each other in muscle contraction. This involves a process of interaction of myosin located on a thick filament with actin located on a thin filament. During this process ATP is split and forces are generated.

Identifier: GO:0030049
Parent terms: is a actin-myosin filament sliding; part of muscle contraction
Aspect: biological process
Evidence codes: IBA biological aspect of ancestor; IC inferred by curator; IEA electronic annotation

Genes annotated directly (3):
- MYH7 (myosin heavy chain 7): involved in, IBA
- MYL6 (myosin light chain 6): involved in, IC PMID:16953301
- TNNT2 (troponin T2, cardiac type): involved in, IEA
